Organism: Homo sapiens
Source: Enrichr library Rummagene transcription factors
Set type: gene sets mined from supplementary tables of open-access papers
Resource: https://rummagene.com/

Genes (15):
ATP6V1H, RNASEH2A, CDH13, ABRAXAS2, HSBP1, ABTB3, ABCA1, PCM1, MTUS1, FGL1, PLXNA4, ELOVL2, ADGRL2, GALNT13, SYCP2L

Set: PMC4848212-NIHMS692627-supplement-1.docx-6-Supplementary Table 7 COPDGene AA Top SNPs Associated With BDRPRED 1 TEAD1
Study: PMC4848212
